Organism: Xenopus tropicalis
Source: Alliance of Genome Resources disease annotations
Evidence codes: IEA electronic annotation

Associated genes (2):
- piezo1 (piezo-type mechanosensitive ion channel component 1): implicated via orthology, IEA based on pezo-1 (Cel)
- piezo2 (piezo-type mechanosensitive ion channel component 2): implicated via orthology, IEA based on PIEZO2 (Hsa), pezo-1 (Cel)

Disease: distal arthrogryposis type 5
A distal arthrogryposis characterized by distal arthrogryposis with ocular abnormalities that has material basis in heterozygous gain of function mutation in the PIEZO2 gene on chromosome 18p11.22-p11.21.
Identifier: DOID:0111608
Synonyms: arthrogryposis-oculomotor limitation-electroretinal anomalies syndrome; arthrogryposis with oculomotor limitation and electroretinal abnormalities; DA5; DAIIB; distal arthrogryposis type IIb; distal arthrogryposis with ophthalmoplegia
Parent terms: is a distal arthrogryposis; is a autosomal dominant disease; is a ophthalmoplegia; is a retinal disease
